Organism: Mus musculus
Source: Enrichr library MGI Mammalian Phenotype 2017
Set type: genes associated with a phenotype

Genes (26):
- Magi2 (membrane associated guanylate kinase, WW and PDZ domain containing 2)
- Ptgs2 (prostaglandin-endoperoxide synthase 2)
- Grm1 (glutamate receptor, metabotropic 1)
- Col4a4 (collagen, type IV, alpha 4)
- Tns1 (tensin 1)
- Actn4 (actinin alpha 4)
- Prdx6 (peroxiredoxin 6)
- Nos3 (nitric oxide synthase 3, endothelial cell)
- Fasl (Fas ligand)
- Tusc2 (tumor suppressor 2, mitochondrial calcium regulator)
- Tlr4 (toll-like receptor 4)
- Golm1 (golgi membrane protein 1)
- Fas (Fas cell surface death receptor)
- Nphs2 (nephrosis 2, podocin)
- Hmox1 (heme oxygenase 1)
- Slc7a9 (solute carrier family 7 (cationic amino acid transporter, y+ system), member 9)
- C1galt1 (core 1 synthase, glycoprotein-N-acetylgalactosamine 3-beta-galactosyltransferase, 1)
- Col4a3 (collagen, type IV, alpha 3)
- Wt1 (WT1 transcription factor)
- Aprt (adenine phosphoribosyl transferase)
- Glis2 (GLIS family zinc finger 2)
- Ret (ret proto-oncogene)
- Uox (urate oxidase)
- Arhgdia (Rho GDP dissociation inhibitor alpha)
- a (nonagouti)
- Pcca (propionyl-Coenzyme A carboxylase, alpha polypeptide)

Gene set: MP:0011402 renal cast
